GO0043169 cation binding
Mus musculus, miEAA, miRWalk GO mature

microRNAs (6):
mmu-miR-15a-5p, mmu-miR-181a-5p, mmu-miR-26a-5p, mmu-miR-301b-3p, mmu-miR-340-5p, mmu-miR-706
